# Progenitor cell, Epithelium

Organism: Homo sapiens
Source: CellMarker 2.0
Tissue: Epithelium
Condition: normal

Marker genes (9):
- HEBP1 (heme binding protein 1): experiment (PMID 33406409)
- VTN (vitronectin): experiment (PMID 33406409)
- FGB (fibrinogen beta chain): experiment (PMID 33406409)
- FGG (fibrinogen gamma chain): experiment (PMID 33406409)
- OSR2 (odd-skipped related transciption factor 2): experiment (PMID 33406409)
- SOX11 (SRY-box transcription factor 11): experiment (PMID 33406409)
- CCL25 (C-C motif chemokine ligand 25): experiment (PMID 33406409)
- TF (transferrin): experiment (PMID 33406409)
- AFP (alpha fetoprotein): experiment (PMID 33406409)

Cell Ontology: CL:0011026
Papers: Spatiotemporal analysis of human intestinal development at single-cell resolution. Cell 2021 (PMID 33406409)
